# MBM-55

Organism: Homo sapiens
Source: Probes & Drugs

Targets (11):
- ABL1 (ABL proto-oncogene 1, non-receptor tyrosine kinase): biochemical pActivity 7.7
- AKT1 (AKT serine/threonine kinase 1): biochemical pActivity 6.22
- AURKA (aurora kinase A): biochemical pActivity 5.28
- CDK2 (cyclin dependent kinase 2): biochemical pActivity 6.43
- CDK4 (cyclin dependent kinase 4): biochemical pActivity 6.36
- CHEK1 (checkpoint kinase 1): biochemical pActivity 7.24
- DYRK1A (dual specificity tyrosine phosphorylation regulated kinase 1A): biochemical pActivity 8.19
- GSK3B (glycogen synthase kinase 3 beta): biochemical pActivity 7.04
- NEK2 (NIMA related kinase 2): inhibitor; biochemical pActivity 9.0; cellular pActivity 9.0
- PIK3CA (phosphatidylinositol-4,5-bisphosphate 3-kinase catalytic subunit alpha): biochemical pActivity 5.21
- RPS6KA1 (ribosomal protein S6 kinase A1): biochemical pActivity 8.27
